# primary sex cord

Organism: Mus musculus
Source: Alliance of Genome Resources curated wild-type expression
Aspect: anatomical structure
Further genes annotated only to more specific terms: 596

Genes expressed here (332):
- 4930422N03Rik: (TS22, RNA in situ); (TS21, RNA in situ); 1 more
- 9230110F11Rik: (TS21, RNA in situ)
- Aadac: (TS21, RNA in situ); (TS21, RNA in situ) PMID:19334288
- Aard: (TS21, RNA in situ) PMID:19334288; (TS21, RNA in situ) PMID:17486547; 2 more
- Acaa1b: (TS21, RNA in situ); (TS21, RNA in situ) PMID:19334288
- Ackr3: (TS21, RNA in situ)
- Acss1: (TS20, RNA in situ) PMID:19334288; (TS20, RNA in situ)
- Adam12: (TS21, RNA in situ)
- Adam24: (TS20, RNA in situ); (TS20, RNA in situ) PMID:19334288
- Adamts16: (TS20, RNA in situ) PMID:31748609; (TS22, RNA in situ) PMID:31748609; 1 more
- Adh5: (TS21, RNA in situ) PMID:14595844
- Aff3: (TS21, RNA in situ); (TS21, RNA in situ) PMID:19334288
- Alas1: (TS21, RNA in situ)
- Amh: (TS22, immunohistochemistry) PMID:32852840; (TS22, immunohistochemistry) PMID:28045957; 11 more
- Amhr2 (anti-Mullerian hormone type 2 receptor): (TS21, RNA in situ) PMID:16700072
- Anxa11: (TS21, immunohistochemistry) PMID:16127703; (TS21, RNA in situ) PMID:16127703
- Ap1b1: (TS21, RNA in situ) PMID:14595844
- Arf6: (TS21, RNA in situ) PMID:21069828
- Arl1: (TS20, RNA in situ) PMID:19334288; (TS20, RNA in situ)
- Arl13b: (TS21, immunohistochemistry) PMID:25224227
- Arpc1b (actin related protein 2/3 complex, subunit 1B): (TS21, RNA in situ) PMID:19334288; (TS21, RNA in situ)
- Aspn: (TS20, RNA in situ)
- Atf7ip2 (activating transcription factor 7 interacting protein 2): (TS21, RNA in situ) PMID:16850184; (TS21, RNA in situ)
- Atp5mc1 (ATP synthase membrane subunit c locus 1): (TS21, RNA in situ); (TS21, RNA in situ) PMID:19334288
- Bacc1: (TS21, RNA in situ); (TS21, RNA in situ) PMID:19334288
- Bcar3: (TS21, RNA in situ) PMID:21654156; (TS20, RNA in situ) PMID:21654156
- C1qbp: (TS20, RNA in situ); (TS20, RNA in situ) PMID:19334288
- C4b: (TS21, RNA in situ); (TS21, RNA in situ) PMID:19334288
- Canx: (TS21, RNA in situ); (TS21, RNA in situ) PMID:19334288
- Caprin1: (TS20, RNA in situ); (TS20, RNA in situ) PMID:19334288
- Cbln4 (cerebellin 4 precursor protein): (TS20, RNA in situ) PMID:19334288; (TS20, RNA in situ); 1 more
- Ccdc182: (TS20, RNA in situ); (TS20, RNA in situ) PMID:19334288
- Ccdc91: (TS20, RNA in situ); (TS20, RNA in situ) PMID:19334288
- Ccne2: (TS21, RNA in situ); (TS21, RNA in situ) PMID:19334288
- Cd164: (TS21, RNA in situ) PMID:14595844
- Cd2ap: (TS21, RNA in situ); (TS21, RNA in situ) PMID:19334288
- Cd99l2: (TS21, RNA in situ)
- Cdh1: (TS22, immunohistochemistry) PMID:10395010
- Cdh3: (TS21, immunohistochemistry) PMID:8955792; (TS20, immunohistochemistry) PMID:8955792; 1 more
- Cdkn1a: (TS21, RNA in situ); (TS21, RNA in situ) PMID:19334288
- Cep83: (TS21, RNA in situ)
- Chd4: (TS21, RNA in situ) PMID:14595844
- Clp1: (TS20, RNA in situ); (TS20, RNA in situ) PMID:19334288
- Cltrn: (TS21, RNA in situ)
- Cnbp: (TS20, RNA in situ); (TS20, RNA in situ) PMID:19334288
- Col18a1: (TS20, RNA in situ); (TS20, RNA in situ) PMID:19334288
- Col23a1: (TS21, RNA in situ)
- Col2a1 (collagen, type II, alpha 1): (TS21, RNA in situ) PMID:12606408
- Col4a1: (TS20, immunohistochemistry) PMID:8562707; (TS21, immunohistochemistry) PMID:8562707; 1 more
- Col4a2: (TS20, immunohistochemistry) PMID:8562707; (TS22, immunohistochemistry) PMID:8562707; 1 more
- Col8a2: (TS21, RNA in situ)
- Col9a3: (TS21, RNA in situ) PMID:12617826; (TS21, RNA in situ) PMID:14595844; 1 more
- Cpb2: (TS21, RNA in situ); (TS20, RNA in situ)
- Cpeb1 (cytoplasmic polyadenylation element binding protein 1): (TS21, RNA in situ)
- Crim1: (TS21, RNA in situ) PMID:11084657
- Cst3: (TS20, RNA in situ) PMID:10707901
- Cst9: (TS20, RNA in situ) PMID:10707901
- Cttn: (TS21, RNA in situ) PMID:14595844
- Ctu2: (TS21, RNA in situ) PMID:14595844
- Dag1: (TS20, RNA in situ)
- Dazl: (TS21, RNA in situ) PMID:16310179; (TS20, RNA in situ) PMID:16310179
- Ddit4 (DNA-damage-inducible transcript 4): (TS21, RNA in situ) PMID:22797524; (TS20, RNA in situ) PMID:22797524
- Ddt: (TS21, RNA in situ); (TS21, RNA in situ) PMID:19334288
- Ddx21: (TS20, RNA in situ); (TS20, RNA in situ) PMID:19334288
- Ddx47: (TS20, RNA in situ); (TS20, RNA in situ) PMID:19334288
- Defb19: (TS21, RNA in situ) PMID:12128228; (TS21, RNA in situ) PMID:12617826; 1 more
- Dhh (desert hedgehog): (TS21, RNA in situ); (TS21, RNA in situ) PMID:14595844; 1 more
- Dmrt1: (TS22, immunohistochemistry) PMID:32852840; (TS22, RNA in situ) PMID:10640721; 2 more
- Dmrta1: (TS21, RNA in situ) PMID:12609607
- Dmrtc1c1: (TS22, RNA in situ); (TS20, RNA in situ); 1 more
- Dmrtc1c2: (TS22, RNA in situ); (TS20, RNA in situ); 1 more
- Dnajc15 (DnaJ heat shock protein family (Hsp40) member C15): (TS21, RNA in situ); (TS21, RNA in situ) PMID:19334288
- Dnd1: (TS21, RNA in situ) PMID:15902260; (TS20, RNA in situ) PMID:15902260
- Dppa5a: (TS21, RNA in situ); (TS21, RNA in situ) PMID:19334288
- Dtna: (TS21, immunohistochemistry) PMID:15261837; (TS21, RNA in situ) PMID:12617826
- Edf1: (TS21, RNA in situ); (TS21, RNA in situ) PMID:19334288
- Eef1a1: (TS21, RNA in situ) PMID:14595844
- Efna1: (TS21, RNA in situ)
- Efr3a: (TS21, RNA in situ); (TS21, RNA in situ) PMID:19334288
- Egfl6 (EGF-like-domain, multiple 6): (TS21, RNA in situ)
- Egr1: (TS21, RNA in situ) PMID:19334288; (TS21, RNA in situ)
- Ehbp1l1: (TS21, RNA in situ)
- Ei24: (TS21, RNA in situ) PMID:14595844
- Elavl1: (TS20, RNA in situ); (TS21, RNA in situ); 1 more
- Elob: (TS21, RNA in situ); (TS21, RNA in situ) PMID:19334288
- Enah: (TS21, RNA in situ) PMID:14595844
- Enc1: (TS21, RNA in situ)
- Enpep: (TS21, RNA in situ) PMID:19334288; (TS21, RNA in situ)
- Entpd5: (TS21, RNA in situ) PMID:19334288; (TS21, RNA in situ)
- Epha4: (TS21, RNA in situ); (TS21, RNA in situ) PMID:19334288
- Esrp1: (TS20, RNA in situ) PMID:23233200
- Etd: (TS21, RNA in situ) PMID:12617826
- Etnk2: (TS20, RNA in situ) PMID:15161093; (TS21, RNA in situ) PMID:15161093
- Etv2: (TS21, RNA in situ) PMID:22613723
- Exo1: (TS21, RNA in situ)
- Fam53a: (TS20, RNA in situ); (TS20, RNA in situ) PMID:19334288
- Fbln2: (TS21, RNA in situ) PMID:19864314; (TS20, RNA in situ) PMID:19864314
- Fbp1: (TS21, RNA in situ); (TS21, RNA in situ) PMID:19334288
- Fmr1nb: (TS21, RNA in situ)
- Foxp2: (TS21, RNA in situ); (TS21, RNA in situ) PMID:19334288
- Fst: (TS21, RNA in situ)
- Fus: (TS20, RNA in situ)
- Fyttd1: (TS20, RNA in situ); (TS20, RNA in situ) PMID:19334288
- Gas6: (TS20, RNA in situ)
- Gata4: (TS20, RNA in situ) PMID:20041118; (TS21, immunohistochemistry) PMID:9636081
- Gja1: (TS20, immunohistochemistry) PMID:11596006; (TS20, RNA in situ) PMID:19334288; 1 more
- Gnb4: (TS21, RNA in situ); (TS21, RNA in situ) PMID:19334288
- Gng2: (TS21, RNA in situ)
- Gpd1: (TS21, RNA in situ) PMID:19334288; (TS21, RNA in situ)
- Gpm6b: (TS21, RNA in situ)
- Grhl1: (TS21, RNA in situ); (TS21, RNA in situ) PMID:19334288
- Gsdmc4: (TS21, RNA in situ); (TS21, RNA in situ) PMID:19334288
- Gsta4 (glutathione S-transferase, alpha 4): (TS21, RNA in situ) PMID:14595844
- Gstm6: (TS21, RNA in situ) PMID:19098141
- Gtf2f1: (TS20, RNA in situ); (TS20, RNA in situ) PMID:19334288
- Gtf2f2: (TS20, RNA in situ)
- Hapln1: (TS21, RNA in situ); (TS21, RNA in situ) PMID:19334288
- Hbp1: (TS21, RNA in situ) PMID:15162515
- Hmgcs2: (TS20, RNA in situ); (TS21, RNA in situ); 1 more
- Hoxa10: (TS20, RNA in situ); (TS21, RNA in situ) PMID:19334288
- Hoxd1: (TS22, RNA in situ) PMID:11731253
- Hpgd: (TS21, RNA in situ)
- Id1: (TS21, RNA in situ) PMID:19334288; (TS21, RNA in situ)
- Ide (insulin degrading enzyme): (TS21, RNA in situ); (TS21, RNA in situ) PMID:19334288
- Igdcc3: (TS21, RNA in situ); (TS21, RNA in situ) PMID:19334288
- Igf1: (TS21, RNA in situ)
- Igf2bp1 (insulin-like growth factor 2 mRNA binding protein 1): (TS22, RNA in situ)
- Ints10: (TS20, RNA in situ); (TS20, RNA in situ) PMID:19334288
- Islr2: (TS21, RNA in situ)
- Itga4: (TS21, RNA in situ) PMID:19334288; (TS21, RNA in situ)
- Itgb7: (TS20, RNA in situ)
- Itih5: (TS21, RNA in situ); (TS21, RNA in situ) PMID:19334288
- Itm2c: (TS21, RNA in situ) PMID:14595844
- Kif5c: (TS21, RNA in situ)
- Kiz: (TS21, RNA in situ) PMID:18423593; (TS22, RNA in situ) PMID:18423593; 1 more
- Klhl4: (TS21, RNA in situ)
- Kmt2c: (TS21, RNA in situ) PMID:16459028
- Kpna2: (TS20, RNA in situ) PMID:17452023; (TS20, RNA in situ) PMID:19334288; 1 more
- Kpnb1: (TS21, RNA in situ) PMID:14595844
- Lama1 (laminin, alpha 1): (TS21, immunohistochemistry) PMID:10654601
- Lfng (LFNG O-fucosylpeptide 3-beta-N-acetylglucosaminyltransferase): (TS21, RNA in situ) PMID:18801836; (TS22, RNA in situ) PMID:18801836
- Lgals7: (TS20, RNA in situ) PMID:10410902
- Lhx1: (TS21, RNA in situ); (TS21, RNA in situ) PMID:19334288; 1 more
- Lhx9: (TS21, RNA in situ) PMID:10706291
- Limk1: (TS20, immunohistochemistry) PMID:21167960
- Lims1: (TS20, RNA in situ)
- Lmcd1: (TS21, RNA in situ); (TS21, RNA in situ) PMID:19334288
- Lrrc34: (TS22, RNA in situ)
- Lrrc40 (leucine rich repeat containing 40): (TS20, RNA in situ) PMID:19334288; (TS20, RNA in situ)
- Ly86: (TS21, RNA in situ)
- Maged1: (TS21, RNA in situ) PMID:14595844
- Mak16: (TS20, RNA in situ); (TS20, RNA in situ) PMID:19334288
- Man1a2: (TS21, RNA in situ); (TS21, RNA in situ) PMID:19334288
- Maz: (TS22, RNA in situ) PMID:29432158
- Me1 (malic enzyme 1, NADP(+)-dependent, cytosolic): (TS21, RNA in situ); (TS21, RNA in situ) PMID:19334288
- Meiob: (TS21, RNA in situ)
- Met (met proto-oncogene, receptor tyrosine kinase): (TS21, RNA in situ) PMID:10588883
- Mfap1b: (TS20, RNA in situ) PMID:19334288; (TS20, RNA in situ)
- Mfap5: (TS21, RNA in situ)
- Mif: (TS20, immunohistochemistry) PMID:10473131; (TS21, immunohistochemistry) PMID:10473131
- Mkx: (TS21, RNA in situ) PMID:16408284
- Mmd2: (TS21, RNA in situ) PMID:12617826
- Mmrn1 (multimerin 1): (TS21, RNA in situ); (TS21, RNA in situ) PMID:19334288
- Mrpl52: (TS21, RNA in situ)
- Mrps23: (TS21, RNA in situ); (TS21, RNA in situ) PMID:19334288
- Mtch2: (TS20, RNA in situ); (TS20, RNA in situ) PMID:19334288
- Mynn: (TS21, RNA in situ); (TS21, RNA in situ) PMID:19334288
- Myo15b: (TS21, RNA in situ)
- N4bp2: (TS21, RNA in situ) PMID:14595844
- Nabp1 (nucleic acid binding protein 1): (TS21, RNA in situ)
- Naca: (TS21, RNA in situ) PMID:14595844
- Napb (N-ethylmaleimide sensitive fusion protein attachment protein beta): (TS21, RNA in situ)
- Ndufa11: (TS21, RNA in situ); (TS21, RNA in situ) PMID:19334288
- Nebl: (TS21, RNA in situ) PMID:19334288; (TS21, RNA in situ)
- Nfat5: (TS21, RNA in situ); (TS21, RNA in situ) PMID:19334288
- Niban1: (TS21, RNA in situ); (TS21, RNA in situ) PMID:19334288
- Nid1: (TS20, immunohistochemistry) PMID:8562707; (TS22, immunohistochemistry) PMID:8562707; 1 more
- Nid2: (TS20, RNA in situ) PMID:19334288
- Nisch: (TS21, RNA in situ) PMID:14595844
- Notch2: (TS21, RNA in situ) PMID:18801836; (TS21, RNA in situ) PMID:15882997
- Notch3: (TS21, RNA in situ) PMID:18801836
- Nphp1: (TS21, RNA in situ); (TS21, RNA in situ) PMID:19334288
- Npy: (TS21, RNA in situ)
- Nr2f1os: (TS21, RNA in situ)
- Nr5a1 (nuclear receptor subfamily 5, group A, member 1): (TS20, RNA in situ) PMID:8205615; (TS20, RNA in situ) PMID:8058073; 2 more
- Nr5a2: (TS21, RNA in situ) PMID:16003771
- Ntrk3 (neurotrophic tyrosine kinase, receptor, type 3): (TS21, RNA in situ)
- Nuf2: (TS20, RNA in situ) PMID:19334288; (TS20, RNA in situ)
- Ofd1: (TS21, RNA in situ)
- Padi2 (peptidyl arginine deiminase, type II): (TS21, RNA in situ) PMID:30185873
- Paics: (TS20, RNA in situ); (TS20, RNA in situ) PMID:19334288
- Pak3: (TS21, RNA in situ) PMID:12617826
- Papss2: (TS20, RNA in situ)
- Pax8: (TS22, immunohistochemistry) PMID:32852840
- Pbx2: (TS21, RNA in situ)
- Pcdh19: (TS20, RNA in situ)
- Pcnt: (TS20, RNA in situ); (TS20, RNA in situ) PMID:19334288
- Pdgfa: (TS21, RNA in situ)
- Pebp1: (TS21, RNA in situ) PMID:14595844
- Pepd: (TS20, RNA in situ); (TS20, RNA in situ) PMID:19334288
- Pgam1: (TS20, RNA in situ); (TS20, RNA in situ) PMID:19334288
- Phc1: (TS20, RNA in situ) PMID:19334288; (TS20, RNA in situ)
- Phlda2: (TS21, RNA in situ); (TS21, RNA in situ) PMID:19334288
- Pid1 (phosphotyrosine interaction domain containing 1): (TS21, RNA in situ); (TS21, RNA in situ) PMID:19334288
- Pitx2: (TS20, RNA in situ) PMID:16844427
- Piwil2: (TS21, RNA in situ) PMID:19114715
- Plppr4: (TS21, RNA in situ)
- Pmaip1: (TS21, RNA in situ); (TS21, RNA in situ) PMID:19334288
- Pmpca: (TS20, RNA in situ)
- Pnma8a: (TS21, RNA in situ)
- Poldip2: (TS20, RNA in situ)
- Pou5f1 (POU domain, class 5, transcription factor 1): (TS21, immunohistochemistry) PMID:9507072; (TS20, immunohistochemistry) PMID:9507072; 8 more
- Ppargc1a: (TS20, RNA in situ) PMID:19864314; (TS21, RNA in situ) PMID:19864314
- Ppp1r1a: (TS21, immunohistochemistry) PMID:10960791
- Ppp1r3c: (TS21, RNA in situ) PMID:19334288; (TS21, RNA in situ)
- Pramel3a: (TS22, RNA in situ)
- Prc1: (TS20, RNA in situ); (TS20, RNA in situ) PMID:19334288
- Prdm1: (TS21, RNA in situ)
- Prdm4: (TS21, RNA in situ) PMID:23918801
- Prickle2: (TS21, RNA in situ)
- Prkcsh: (TS21, RNA in situ) PMID:14595844
- Prmt1: (TS21, RNA in situ) PMID:14595844
- Prss23: (TS21, RNA in situ) PMID:19334288; (TS21, RNA in situ)
- Psd2: (TS21, RNA in situ)
- Psmb3: (TS21, RNA in situ) PMID:14595844
- Psmc2: (TS21, RNA in situ) PMID:14595844; (TS20, RNA in situ); 1 more
- Psmc4: (TS21, RNA in situ) PMID:14595844
- Pspc1: (TS20, RNA in situ); (TS20, RNA in situ) PMID:19334288
- Ptgds: (TS21, RNA in situ) PMID:12617826; (TS21, RNA in situ) PMID:14595844
- Ptger4: (TS21, RNA in situ)
- Ptk2b (PTK2 protein tyrosine kinase 2 beta): (TS21, immunohistochemistry) PMID:20737507; (TS20, RNA in situ) PMID:20737507; 1 more
- Ptn: (TS21, RNA in situ) PMID:16844427
- Pttg1: (TS22, RNA in situ)
- Pum1: (TS21, RNA in situ) PMID:14595844
- Rad23b: (TS20, RNA in situ)
- Rbm17: (TS21, RNA in situ) PMID:14595844
- Reck: (TS21, RNA in situ)
- Rel: (TS21, RNA in situ)
- Reln: (TS20, RNA in situ)
- Resf1: (TS21, RNA in situ) PMID:15861396
- Rgs5: (TS21, RNA in situ)
- Rhoa: (TS20, RNA in situ) PMID:19334288; (TS20, RNA in situ)
- Rhox5: (TS21, RNA in situ) PMID:10067876
- Rif1 (replication timing regulatory factor 1): (TS20, RNA in situ); (TS20, RNA in situ) PMID:19334288
- Riok2: (TS20, RNA in situ); (TS20, RNA in situ) PMID:19334288
- Robo1: (TS20, RNA in situ) PMID:16844427
- Rspo1: (TS21, RNA in situ) PMID:19334288; (TS21, RNA in situ)
- Rufy3: (TS21, RNA in situ)
- S100a6: (TS21, immunohistochemistry) PMID:16127703
- Sae1: (TS20, RNA in situ); (TS20, RNA in situ) PMID:19334288
- Scara5: (TS21, RNA in situ) PMID:16245330
- Scrn1 (secernin 1): (TS21, RNA in situ) PMID:19864314; (TS20, RNA in situ) PMID:19864314
- Sdhd: (TS21, RNA in situ) PMID:14595844
- Sel1l: (TS21, RNA in situ)
- Sema5a: (TS21, RNA in situ); (TS21, RNA in situ) PMID:19334288
- Serpine2 (serine (or cysteine) peptidase inhibitor, clade E, member 2): (TS21, RNA in situ) PMID:12617826; (TS21, RNA in situ) PMID:10888606; 2 more
- Sfrp2: (TS21, RNA in situ) PMID:16700072
- Sgcb: (TS20, RNA in situ)
- Ska1: (TS21, RNA in situ)
- Slc25a13: (TS20, RNA in situ) PMID:19334288; (TS20, RNA in situ)
- Slc27a2 (solute carrier family 27 (fatty acid transporter), member 2): (TS21, RNA in situ); (TS21, RNA in situ) PMID:19334288
- Slc2a3: (TS21, RNA in situ); (TS21, RNA in situ) PMID:19334288
- Slc35b1: (TS21, RNA in situ) PMID:14595844
- Slc3a1: (TS21, RNA in situ); (TS21, RNA in situ) PMID:19334288
- Slc6a20b: (TS21, RNA in situ) PMID:19334288; (TS21, RNA in situ)
- Slco4c1: (TS21, RNA in situ); (TS21, RNA in situ) PMID:19334288
- Smad7: (TS21, RNA in situ) PMID:11231077
- Smarca5: (TS21, RNA in situ)
- Smchd1: (TS20, RNA in situ); (TS20, RNA in situ) PMID:19334288
- Smn1: (TS22, RNA in situ) PMID:19642194; (TS22, immunohistochemistry) PMID:19642194
- Smoc1: (TS21, RNA in situ) PMID:19842175; (TS20, RNA in situ) PMID:19842175; 1 more
- Smu1: (TS20, RNA in situ); (TS20, RNA in situ) PMID:19334288
- Snrnp70: (TS20, RNA in situ); (TS20, RNA in situ) PMID:19334288
- Socs2: (TS22, RNA in situ)
- Sostdc1: (TS21, RNA in situ) PMID:14623234
- Sox12: (TS21, RNA in situ) PMID:28118982
- Sox15: (TS21, immunohistochemistry) PMID:12915303
- Sox17 (SRY (sex determining region Y)-box 17): (TS21, RNA in situ); (TS21, RNA in situ) PMID:19334288
- Sox4: (TS21, RNA in situ) PMID:28118982
- Sox8: (TS20, RNA in situ) PMID:12732652; (TS21, RNA in situ) PMID:14689607; 2 more
- Sox9: (TS20, immunohistochemistry) PMID:21062860; (TS20, immunohistochemistry) PMID:35317954; 24 more
- Spdya: (TS22, RNA in situ); (TS21, RNA in situ)
- Spint2: (TS20, RNA in situ) PMID:15339983; (TS20, RNA in situ) PMID:17452023; 2 more
- Spp1 (secreted phosphoprotein 1): (TS20, RNA in situ) PMID:16844427; (TS21, RNA in situ) PMID:12617826
- Spry2: (TS21, RNA in situ); (TS21, RNA in situ) PMID:19334288
- Srrd: (TS20, RNA in situ)
- Srrm1: (TS20, RNA in situ); (TS20, RNA in situ) PMID:19334288
- Sry: (TS20, immunohistochemistry) PMID:15789443
- Ss18: (TS21, RNA in situ) PMID:14595844
- Ssr1: (TS20, RNA in situ) PMID:19334288; (TS20, RNA in situ)
- Ssr2: (TS21, RNA in situ) PMID:14595844
- Stam2: (TS22, knock-in reporter) PMID:22143071
- Stc1: (TS22, immunohistochemistry) PMID:11146507
- Stx2 (syntaxin 2): (TS21, immunohistochemistry) PMID:18321981
- Sycp1: (TS21, RNA in situ)
- Syn2 (synapsin II): (TS21, RNA in situ)
- Tbx4: (TS21, RNA in situ) PMID:22223620
- Tcn2: (TS21, RNA in situ); (TS21, RNA in situ) PMID:19334288
- Tdrd5: (TS21, RNA in situ) PMID:15465492
- Tdrkh: (TS21, RNA in situ)
- Tdrp: (TS21, RNA in situ); (TS20, RNA in situ); 1 more
- Tex19.1: (TS21, RNA in situ) PMID:22447323; (TS21, RNA in situ) PMID:18096721; 2 more
- Tex19.2 (testis expressed gene 19.2): (TS21, RNA in situ) PMID:22447323
- Tfdp1: (TS20, RNA in situ); (TS20, RNA in situ) PMID:19334288
- Tgfbr1: (TS22, immunohistochemistry) PMID:7641785
- Tgm5 (transglutaminase 5): (TS21, RNA in situ); (TS21, RNA in situ) PMID:19334288
- Timp1 (tissue inhibitor of metalloproteinase 1): (TS21, immunohistochemistry) PMID:12815621
- Tmcc3 (transmembrane and coiled coil domains 3): (TS21, RNA in situ)
- Tmem100: (TS20, RNA in situ) PMID:19334288; (TS20, RNA in situ); 2 more
- Tmem147 (transmembrane protein 147): (TS21, RNA in situ) PMID:19334288; (TS21, RNA in situ)
- Tmem184a: (TS21, RNA in situ) PMID:17616727; (TS21, RNA in situ) PMID:18321981
- Tpm3: (TS21, RNA in situ) PMID:14595844
- Trim47: (TS21, RNA in situ)
- Ttr: (TS21, RNA in situ)
- Tubb5: (TS20, RNA in situ); (TS20, RNA in situ) PMID:19334288
- Unc5cl: (TS21, RNA in situ); (TS21, RNA in situ) PMID:19334288
- Upk3a: (TS21, RNA in situ) PMID:19334288; (TS21, RNA in situ)
- Usp19 (ubiquitin specific peptidase 19): (TS21, RNA in situ) PMID:14595844
- Usp39: (TS20, RNA in situ); (TS20, RNA in situ) PMID:19334288
- Usp9x: (TS21, RNA in situ) PMID:19334288; (TS21, RNA in situ)
- Vamp8: (TS21, immunohistochemistry) PMID:18321981
- Vim: (TS21, RNA in situ) PMID:14595844
- Vldlr: (TS21, RNA in situ)
- Vnn1: (TS21, RNA in situ) PMID:14595844; (TS21, RNA in situ) PMID:10888606; 1 more
- Wnt7b: (TS21, RNA in situ); (TS20, RNA in situ); 1 more
- Wsb2: (TS21, RNA in situ) PMID:17504919; (TS20, RNA in situ) PMID:17504919
- Wt1: (TS22, RNA in situ) PMID:8117616
- Ywhaz: (TS21, RNA in situ) PMID:14595844
- Zfp40: (TS20, RNA in situ) PMID:8432396
- Zfp748: (TS21, RNA in situ) PMID:18588511
- Zglp1: (TS21, RNA in situ) PMID:21123517
- Zmiz2: (TS21, RNA in situ) PMID:19931425

Identifier: EMAPA:29098
Parent terms: part of testis
Child terms with annotated genes: germ cell of testis (574); Sertoli cell (201); peritubular myoid cell (33)
